snRNA export from nucleus
Mus musculus, Gene Ontology annotations

The directed movement of snRNA from the nucleus to the cytoplasm.

Identifier: GO:0006408
Synonyms: snRNA export from cell nucleus; snRNA export out of nucleus; snRNA transport from nucleus to cytoplasm; snRNA-nucleus export
Parent terms: is a RNA export from nucleus; is a snRNA transport
Aspect: biological process
Evidence codes: IBA biological aspect of ancestor; IDA direct assay; IEA electronic annotation; ISO sequence orthology; ISS sequence or structural similarity; NAS non-traceable author statement

Genes annotated directly (4):
- Ncbp3 (nuclear cap binding subunit 3): involved in, IEA; ISO
- Phax (phosphorylated adaptor for RNA export): acts upstream of or within, IDA PMID:10786834 | involved in, IEA; IBA
- Ncbp2 (nuclear cap binding protein subunit 2): involved in, NAS PMID:10786834; ISS
- Ncbp1 (nuclear cap binding protein subunit 1): involved in, NAS PMID:10786834; IEA; ISO

Complexes and other annotated entities (1):
- Nuclear cap-binding complex: involved in, NAS PMID:10786834
